Organism: Homo sapiens
Source: Enrichr library Rare Diseases AutoRIF Gene Lists
Set type: genes associated with a disease
Resource: https://amp.pharm.mssm.edu/geneshot/

Genes (37):
ABCC8, AKT2, CREB1, FGF2, FOXD3, FOXM1, GCK, GHR, GK, GYS2, HNF1A, HNF1B, IGF1, IGF1R, IGF2, IGFBP1, IRS1, IRS2, JAK2, KCNJ10, KCNJ11, MAL, MEN1, MLX, MLXIPL,
NEUROD1, NRF1, PPARGC1A, PRLR, RICTOR, SGK1, SLC2A1, SLC2A2, SLC2A4, SREBF1, TPH1, TSHR

Set: Hyperinsulinism due to glucokinase deficiency
